# primary ovarian insufficiency 10

Organism: Homo sapiens
Source: Rat Genome Database disease ontology annotations
Evidence codes: IAGP association of genotype and phenotype

A primary ovarian insufficiency that is characterized by primary amenorrhea, hypergonadotropic ovarian insufficiency, and genomic instability in somatic cells and that has material basis in homozygous mutation in the MCM8 gene on chromosome 20p.

Genes annotated directly (1):
- MCM8 (minichromosome maintenance 8 homologous recombination repair factor): IAGP from ClinVar; IAGP from OMIM; IAGP from ClinVar PMID:25741868

Identifier: DOID:0080867
Synonyms: MCM8-RELATED CONDITION; POF10; premature ovarian failure 10
Parent terms: is a autosomal recessive disease; is a primary ovarian insufficiency
